Pendred syndrome
Caenorhabditis elegans, Alliance of Genome Resources disease annotations

A syndrome characterized by bilateral prelingual sensorineural hearing loss and euthyroid goiter and that has material basis in homozygous or compound heterozygous mutation in the SLC26A4 gene on chromosome 7q.

Identifier: DOID:0060744
Synonyms: autosomal recessive sensorineural hearing impairment and goiter; congenital hypothyroidism due to dyshormonogenesis, 2B; deafness with goiter; genetic defect in thyroid hormonogenesis 2B; Goiter-deafness syndrome; PDS
Parent terms: is a autosomal recessive disease; is a familial thyroid dyshormonogenesis; is a sensorineural hearing loss; is a nodular goiter; is a syndrome
Evidence codes: IEA electronic annotation

Associated genes (2):
- sulp-7 (SLC26A/SulP transporter domain-containing protein;STAS domain-containing protein): implicated via orthology, IEA based on SLC26A4 (Hsa), Slc26a4 (Mmu)
- sulp-8 (STAS domain-containing protein): implicated via orthology, IEA based on SLC26A4 (Hsa), Slc26a4 (Mmu)
